combined oxidative phosphorylation deficiency 42
Homo sapiens, Rat Genome Database disease ontology annotations

A combined oxidative phosphorylation deficiency that has material basis in homozygous or compound heterozygous mutation in the GATC gene on chromosome 12q24.31.

Identifier: DOID:0112118
Synonyms: COXPD42
Parent terms: is a autosomal recessive disease; is a combined oxidative phosphorylation deficiency
Evidence codes: IAGP association of genotype and phenotype

Genes annotated directly (1):
- GATC (glutamyl-tRNA amidotransferase subunit C): IAGP from OMIM; IAGP from ClinVar PMID:25741868; IAGP from ClinVar PMID:30283131
